H3K27me3 iPS DF 6.9
Homo sapiens, Enrichr library Epigenomics Roadmap HM ChIP-seq

Set type: genes marked by a histone modification in a cell type, from ChIP-seq
Resource: http://www.roadmapepigenomics.org/

Genes (1438):
A4GALT, ABCA1, ABCB4, ABCC4, ABCC8, ABCG4, ABHD12B, ABHD15, ABLIM3, ABO, ACADL, ACADSB, ACHE, ACSL1, ACSM4, ACTA1, ACTA2, ACTC1, ACTN2, ACVR1B, ACVRL1, ADAM12, ADAM19, ADAM23, ADAMTS17,
ADAMTS18, ADAMTS20, ADAMTS5, ADAMTS8, ADAMTSL5, ADAP1, ADAP2, ADCK5, ADCY1, ADCY8, ADCYAP1R1, ADORA2B, ADRA1A, ADRA1B, ADRA1D, AGTR1, AHNAK2, AHSP, AIFM3, AJAP1, AKR1E2, AKR7A2, AKR7A3, AKR7L, ALDH1L1,
ALDH2, ALKBH3, ALOX12, ALOX15, ALOX5, AMIGO1, AMIGO2, AMPH, ANGPTL4, ANK1, ANKRD27, ANKRD33B, ANKRD44, ANKRD6, ANO1, ANO4, ANXA3, AOX2P, APBA1, APBB1IP, APC2, APOB, APOC2, AQP5, ARAP2,
ARHGAP10, ARHGAP20, ARHGAP36, ARHGAP6, ARHGEF26, ARHGEF37, ARID5A, ARID5B, ARL10, ARL4C, ARL5C, ARNT2, ASCL1, ASS1, ASTN2, ASXL3, ATOH7, ATP10A, ATP12A, ATP6V0E2, ATP6V1C2, ATP8B1, ATRN, AVEN, B3GALNT1,
B3GAT2, B3GNT4, B4GALNT2, B4GALNT3, BAALC, BACE2, BAIAP3, BATF3, BBS5, BCAM, BCL2, BCL2L10, BCL3, BDKRB2, BDNF, BEGAIN, BEND6, BHLHE23, BHLHE41, BICC1, BIK, BLVRA, BMI1, BMP2, BMP3,
BMP4, BMP8A, BMP8B, BMPER, BNC1, BNIP3, BOC, BOLL, BSPRY, BTN1A1, C1QL1, C1QL2, C1QL3, C1QTNF1, C1QTNF5, C1R, C2CD2L, C2CD4B, CA13, CA3, CA4, CA7, CA8, CABP1, CACNA1C,
CACNA1E, CACNB4, CACNG3, CADM1, CADM4, CALCA, CALCR, CAMK1, CAMK1D, CAMK1G, CAMK2B, CARTPT, CASR, CASZ1, CAV2, CBLN4, CBR3, CCDC27, CCDC50, CCDC85A, CCK, CCNA1, CCND3, CD14, CD1D,
CD302, CD34, CD38, CD44, CD8A, CD99, CDC14B, CDC14C, CDC37, CDCP1, CDH10, CDH11, CDH12, CDH13, CDH18, CDH23, CDH6, CDH7, CDHR1, CDK5R2, CDX2, CDX4, CDYL2, CELSR1, CER1,
CERKL, CFAP184, CFTR, CGREF1, CHDH, CHGA, CHN2, CHPT1, CHRNA3, CHST15, CHST3, CHSY3, CIITA, CLDN1, CLDN11, CLEC4G, CLIC6, CLVS2, CMPK2, CMTM2, CMTM8, CNGA4, CNIH3, CNNM2, CNRIP1,
CNTLN, CNTN5, CNTNAP5, COCH, COL12A1, COL24A1, COL25A1, COL5A3, COL6A5, COLEC12, COLQ, COMMD3-BMI1, COMP, COX6B2, CPD, CPNE2, CPNE4, CPXM1, CR1, CR1L, CR2, CRABP2, CRH, CRHBP, CRTAC1,
CRTC3, CRY2, CRYL1, CRYM, CSMD1, CST6, CTDSP1, CTNND2, CTSH, CWH43, CXCL1, CXCL16, CXCL2, CXCL3, CXCL5, CXCL6, CXCR4, CYFIP1, CYP19A1, CYP24A1, CYP26A1, CYP2J2, CYP2U1, CYP7B1, CYS1,
DACH1, DACH2, DBX1, DBX2, DCAF12L1, DCAF12L2, DCBLD1, DCC, DCHS2, DCLK1, DCLK2, DDAH1, DDIT4L, DDX25, DEFB119, DEGS2, DENND2D, DES, DGKG, DGKH, DGKI, DGKK, DGKZ, DHDH, DHX40,
DKK2, DKK3, DLEC1, DLEU7, DLL1, DLL4, DMAP1, DMRT1, DMRT3, DNAH8, DNASE1L3, DNER, DOCK10, DOCK8, DOCK9, DOK6, DPF1, DPF3, DPP4, DPP7, DPY19L2, DPY19L2P1, DPY19L2P2, DPYS, DPYSL2,
DPYSL3, DPYSL4, DRAM1, DRD1, DRD2, DSC3, DSCAM, DSCAML1, DUSP4, DUSP6, DUSP9, DYNC1I1, E2F2, EBF3, ECE1, EDN1, EDNRA, EEF1A2, EFEMP1, EFNA2, EFNB1, EFR3B, EGFLAM, EGFR, EGR1,
EGR3, EGR4, EIF4E3, ELAVL4, ELF4, ELMOD1, ELOVL2, EML5, EML6, EMX2, EMX2OS, ENC1, ENHO, ENPP4, ENTPD3, EOMES, EPAS1, EPB41L4A, EPHA3, EPHA4, EPHA5, EPHA6, EPHA7, EPHB2, EPHX4,
EPS8, EPSTI1, ERBB4, EREG, ERN1, ERN2, ESRRG, ESYT3, ETHE1, EXOC3L1, EXOC3L2, EYA4, F2R, FA2H, FAAH, FAM110D, FAM120B, FAM131B, FAM135B, FAM13C, FAM149A, FAM162B, FAM181B, FAM184B, FAM20A,
FAM24A, FAM24B, FAM53A, FAM78B, FAM81A, FAM89A, FARP1, FAS, FAT4, FBLN5, FBN1, FBN2, FBXO32, FBXO41, FERD3L, FGF10, FGF14, FGF18, FGF20, FGF4, FGF9, FIGLA, FKBP9, FLT3, FLT4,
FMN2, FN3K, FNIP2, FOSL1, FOXE3, FOXI2, FOXN4, FOXQ1, FRAT1, FRMD3, FRMD4B, FRMD8, FRMD8P1, FRMPD1, FRMPD4, FRZB, FSTL3, FSTL4, FUCA1, FYTTD1, FZD1, G0S2, GAB3, GABRA1, GABRA2,
GABRA4, GABRA5, GABRB1, GABRB2, GABRE, GABRG3, GADL1, GALNT12, GALNT13, GALNT14, GALNTL6, GALR1, GALR3, GAS1, GATA6, GBX1, GBX2, GCAT, GCKR, GCM2, GDPD5, GFI1, GFOD1, GFRA3, GHR,
GHSR, GIMAP5, GIPR, GJA3, GJB6, GJD2, GJD3, GKN2, GLIS1, GLIS3, GLRB, GLS2, GLTPD2, GLUD1, GLUD2, GMPR, GNA14, GNAI1, GOLGA7B, GP5, GPC5, GPD1, GPD1L, GPM6A, GPR101,
GPR12, GPR135, GPR137B, GPR139, GPR149, GPR150, GPR158, GPR161, GPR25, GPR27, GPR39, GPR4, GPR62, GPR68, GPR83, GPR84, GPRIN3, GPX3, GPX7, GRB10, GREB1L, GREM2, GRIA1, GRIA2, GRIA3,
GRIA4, GRIK1, GRIN1, GRIN2A, GRIN3A, GRK1, GRK4, GRK5, GRM2, GRM3, GRM5, GRM7, GRP, GSC2, GSG1L, GSX2, GUCY1A2, HABP2, HABP4, HAND1, HAP1, HBA1, HBA2, HCK, HCN2,
HCRTR1, HCRTR2, HDAC9, HELT, HENMT1, HEPACAM, HERC6, HERPUD2, HES3, HES5, HEY1, HEY2, HGF, HHIP, HIP1R, HIVEP3, HLF, HOMER2, HOXB5, HOXD8, HPCAL4, HS3ST2, HS3ST3A1, HS3ST3B1, HS3ST4,
HS6ST3, HSF4, HSPB7, HTATIP2, HTR1A, HTR2C, HTR5A, HTR6, HTR7, HTRA1, HYMAI, ICAM1, ICAM5, IDH2, IFIH1, IGFBP1, IGFBP3, IGFBP5, IGFBP6, IGFBP7, IGLL1, IGLL5, IKZF1, IKZF3, IKZF5,
IL10RA, IL12RB2, IL13, IL13RA1, IL15, IL15RA, IL16, IL17RB, IL1RAP, IL1RAPL2, IL20RA, IL36R, IL6R, IL7, ILDR2, INA, INPP4B, INSM2, IQSEC1, IQSEC2, IRAK3, IRF8, IRS4, IRX1, IRX3,
IRX4, ISM2, ISOC1, ITGA11, ITGA2B, ITGA4, ITGA8, ITGA9, ITGB3, ITGB4, ITIH5, JAM2, JDP2, JSRP1, JUN, KANK4, KCNA3, KCNA5, KCNB2, KCNC1, KCND2, KCNF1, KCNG1, KCNH1, KCNH4,
KCNH7, KCNIP4, KCNJ10, KCNJ12, KCNJ18, KCNJ2, KCNJ3, KCNJ4, KCNJ8, KCNK12, KCNK13, KCNK15, KCNK6, KCNMA1, KCNQ4, KCNS2, KCNV1, KCTD12, KHDRBS3, KHSRP, KIAA0040, KIAA1217, KIAA1755, KIF5C, KIRREL2,
KIRREL3, KIT, KL, KLF2, KLF3, KLF4, KLHL1, KLK10, KLK4, KREMEN1, KRT36, KRT7, KRTAP5-10, KRTAP5-2, KRTAP5-5, KRTAP5-7, KSR2, L3MBTL1, LAMA3, LAMB1, LAMP3, LAYN, LELP1, LGALS3, LGI2,
LGR5, LHCGR, LHFPL3, LHX4, LHX5, LHX9, LINGO3, LIPG, LIX1L, LMO1, LMO3, LMOD1, LONRF2, LONRF3, LOX, LOXL3, LPAR1, LPAR3, LPL, LRFN5, LRP1B, LRP2, LRP3, LRRC10B, LRRC34,
LRRC3B, LRRC52, LRRC55, LRRC8C, LRRK2, LRRN4, LRRTM1, LTBP2, LTBR, LUZP2, LY75, LY75-CD302, LYPD5, LYPD6B, LYSMD2, MAB21L2, MAGI2, MAGIX, MALL, MAMLD1, MAN1C1, MAOB, MAP1A, MAP1LC3A, MAP2,
MAP3K5, MAP3K8, MAP6, MAP7D2, MAPK4, MAPRE2, MAPRE3, MAST4, MAT1A, MATN2, MATN3, MBD6, MBNL1, MBNL3, MBP, MCOLN2, MCOLN3, MDFIC, MDGA1, MDGA2, MEGF11, MEGF9, MEIS1, MEIS3, MEIS3P1,
MEIS3P2, MEOX2, MERTK, METRNL, MFRP, MFSD1, MFSD6, MGAT4A, MGAT5B, MGLL, MICAL3, MICOS10-NBL1, MIR149, MIR155HG, MIR181C, MIR181D, MIR34B, MIR34C, MIR381, MIR487B, MIR9-2HG, MITF, MKX, MLLT3, MMD2,
MMP28, MNX1, MOCOS, MOGAT1, MOGAT2, MOS, MOXD1, MPL, MPRIP, MRAS, MSC, MT1X, MT2A, MT3, MTNR1B, MXI1, MXRA7, MYB, MYH11, MYH6, MYH7, MYO10, MYO18A, MYOD1, MYOZ1,
MYRIP, NALCN, NANP, NBL1, NCAN, NDFIP1, NDNF, NDRG1, NDUFV1, NEBL, NECAB1, NEFM, NEGR1, NELL1, NENF, NETO1, NETO2, NEURL1B, NEUROG3, NFATC1, NFATC2, NFIC, NFIL3, NID1, NID2,
NKAIN2, NKAIN3, NKD1, NKRF, NKX2-2, NKX2-8, NMBR, NMNAT2, NMU, NOD1, NOG, NOL4, NOP14, NOXO1, NPAS1, NPAS3, NPAS4, NPB, NPC1L1, NPFFR1, NPHS2, NPL, NPM2, NPPB, NPPC,
NPR1, NPTX1, NPTX2, NPW, NPY2R, NPY5R, NR0B1, NR2E1, NR4A1, NRG1, NRG3, NRGN, NRIP3, NRK, NRP1, NRP2, NTF4, NTN3, NTN4, NTRK2, NTSR2, NUDT19, NXPH2, OBSCN, ODF2,
OLIG2, OLIG3, OPCML, OR10AD1, OR51D1, OSBP2, OSBPL3, OSBPL6, OSR1, OSR2, OTOP1, OXCT2, OXR1, OXT, P2RY1, P4HA2, P4HA3, PADI2, PAG1, PAK3, PALM3, PAOX, PAPLN, PAQR3, PAQR9,
PARD3B, PARM1, PATE1, PAX1, PAX4, PCDH10, PCDH17, PCDH20, PCDH7, PCDH8, PCDHAC1, PCDHAC2, PCDHB1, PCDHGB4, PCDHGB6, PCDHGC3, PCDHGC5, PCGF5, PCP4L1, PCSK1, PCSK2, PCSK6, PDE2A, PDE3B, PDE4B,
PDE8B, PDGFRL, PDK4, PDYN, PDZK1IP1, PDZRN3, PDZRN4, PEG10, PENK, PHLDA2, PHOX2B, PHYHIPL, PID1, PIEZO2, PIGP, PIK3CD, PIK3R5, PIP5K1B, PITPNM3, PKNOX2, PLA2G15, PLA2G2E, PLA2G7, PLAC9, PLAGL1,
PLBD1, PLCB1, PLCE1, PLCG2, PLCL1, PLCXD2, PLCXD3, PLD5, PLEK2, PLEKHA2, PLK5, PLLP, PMP22, PNMA3, PODXL2, POPDC1, POU3F2, POU4F3, PPFIA2, PPFIA3, PPM1L, PPM1M, PPP1R13B, PPP1R14D, PPP1R36,
PPP1R3G, PRDM16, PRDM7, PRDM9, PRELID2, PREX1, PRICKLE1, PRKAA2, PRKCA, PRKCB, PRKCE, PRKCH, PRKD1, PRLHR, PROS1, PRR16, PRR18, PRRX1, PRSS1, PRSS12, PRSS2, PRSS23, PRSS3, PRSS3P2, PRSS55,
PSMA1, PSTPIP2, PTCH1, PTCHD1, PTGDR, PTGER2, PTGER3, PTGFR, PTHLH, PTPN18, PTPN3, PTPN5, PTPRD, PTPRR, PTPRT, PTPRU, PVALB, PXDC1, PYGO1, QRFPR, RAB11FIP3, RAB11FIP4, RAB31, RAB33A, RAB37,
RAB3IL1, RAB40A, RAB40AL, RAB40B, RAB6B, RAD51D, RAMP1, RAMP2, RAPGEF4, RAPGEF5, RARB, RARRES1, RASD1, RASEF, RASGEF1A, RASGEF1B, RASGRF2, RASGRP1, RASL10A, RASSF10, RASSF5, RAX, RBFOX1, RBM20, RBM24,
RBP7, RDH13, REEP1, RELN, REM1, REPS2, RERG, RFPL1, RFPL2, RFPL3, RFPL4A, RFPL4AL1, RFX6, RGS10, RGS17, RGS22, RGS6, RGS9BP, RHOB, RIBC2, RIIAD1, RIMKLA, RIN3, RIPPLY2, RNF130,
RNF150, RNF152, RNF157, RNF212, RNF39, RNFT1, RNPEPL1, ROBO1, ROBO2, ROR2, RORA, RORB, RPF1, RPH3A, RSPO4, RTN1, RUNDC3B, RXFP3, RYR2, S1PR1, S1PR5, SACK1A, SAMD5, SARM1, SCARA3,
SCARA5, SCARF2, SCGB3A1, SCIN, SCML2, SCN10A, SCN1B, SCN4B, SCN5A, SCNN1G, SCO2, SCP2, SCRN2, SCT, SCUBE2, SDK2, SECTM1, SEMA4F, SEMA6D, SEMA7A, SERPINE2, SERTAD2, SERTM1, SETD7, SFMBT1,
SFMBT2, SFTPC, SGCE, SH2D4A, SH2D5, SH2D7, SH3GL2, SH3PXD2B, SH3RF3, SHC2, SHE, SHISA2, SHISA3, SHISA6, SHISA7, SHQ1, SIAH3, SIDT1, SIK2, SIM2, SIX3, SIX6, SLC10A4, SLC10A7, SLC12A2,
SLC13A5, SLC16A11, SLC16A14, SLC16A3, SLC16A6, SLC16A9, SLC1A4, SLC22A3, SLC22A4, SLC24A3, SLC25A37, SLC26A5, SLC27A2, SLC27A6, SLC30A10, SLC31A2, SLC32A1, SLC34A1, SLC34A2, SLC35D3, SLC35F1, SLC36A2, SLC38A3, SLC40A1, SLC43A1,
SLC46A2, SLC46A3, SLC4A11, SLC5A7, SLC5A8, SLC6A2, SLC6A20, SLC7A14, SLC7A2, SLC7A4, SLC8A3, SLC9A2, SLC9A5, SLC9B2, SLCO5A1, SLFN11, SLFN12, SLFN12L, SLFN13, SLIT2, SLIT3, SLITRK3, SMAD3, SMAD6, SMAD9,
SMAGP, SMC1B, SMOC1, SMOC2, SMTNL2, SNAI2, SNAP25, SNCAIP, SNED1, SNTA1, SNTB1, SNX22, SOBP, SORBS1, SORBS3, SORCS1, SORCS2, SORCS3, SOWAHA, SOWAHB, SOX17, SOX21, SOX7, SP9, SPDYA,
SPEF2, SPHK1, SPHKAP, SPNS2, SPOCK3, SPSB1, SPTBN4, SRD5A2, SRPX, SRSF12, SSTR2, ST14, ST3GAL6, ST8SIA1, ST8SIA4, STBD1, STEAP4, STK3, STK32B, STRA8, STX11, STX1A, STXBP6, SUSD1, SUSD3,
SUSD4, SV2C, SVEP1, SYBU, SYNE1, SYNPR, SYT10, SYT17, SYT9, SYTL2, TACR1, TACR3, TADA2B, TAGLN3, TAL1, TBC1D1, TBC1D30, TBL1X, TBL1Y, TBX21, TBX22, TBX3, TBX4, TCF15, TCF7,
TDRD7, TET2, TEX22, TF, TFAP2C, TFAP2E, TFCP2L1, TGFA, TGFB1, TGFB2, TGFB3, TGFBI, THRB, THSD1, TICAM1, TIFA, TLL1, TLR2, TMCC3, TMCO4, TMEFF2, TMEM108, TMEM117, TMEM130, TMEM139,
TMEM151A, TMEM163, TMEM185B, TMEM190, TMEM196, TMEM215, TMEM221, TMEM229B, TMEM235, TMEM38B, TMEM45B, TMEM51, TMEM61, TMEM62, TMEM74B, TMIE, TMOD2, TMPRSS2, TNFAIP3, TNFRSF10A, TNFRSF10B, TNFRSF10C, TNFRSF10D, TNFSF9, TNR,
TOMM20L, TOX2, TPD52L1, TPPP, TRHDE, TRIM36, TRIM38, TRIM47, TRIM67, TRIM9, TRPA1, TRPC3, TRPC5, TRPC6, TSC22D3, TSFM, TSHR, TSHZ2, TSPAN11, TSPAN14, TSPAN33, TSPAN5, TSPYL5, TTC3, TTPA,
TUBA8, TXNRD1, TXNRD3, TYMP, TYW2, UCP1, ULBP1, ULBP2, ULBP3, ULK2, UNC5B, URGCP, UTS2R, VAT1L, VAX1, VEGFC, VIPR2, VMO1, VPS37B, VWA2, VWA3B, VWC2, WDR36, WDR72, WIF1,
WIPF1, WLS, WNT2, WNT9B, WSCD1, WT1, WT1-AS, WWTR1, XK, XKRX, XYLB, XYLT1, YPEL1, YPEL2, ZBTB10, ZBTB16, ZBTB42, ZEB1, ZEB1-AS1, ZFHX4, ZFPM2, ZFYVE28, ZMYND10, ZMYND15, ZNF239,
ZNF287, ZNF365, ZNF385B, ZNF395, ZNF512B, ZNF703, ZNF704, ZNF777, ZNF804A, ZNF804B, ZSWIM5, ZSWIM6, ZYG11A
